# DNA-binding transcription factor activity

Organism: Xenopus tropicalis
Source: Gene Ontology annotations
Aspect: molecular function
Further genes annotated only to more specific terms: 711
Evidence codes: IBA biological aspect of ancestor; IEA electronic annotation; IMP mutant phenotype; ISS sequence or structural similarity; NAS non-traceable author statement

A transcription regulator activity that modulates transcription of gene sets via selective and non-covalent binding to a specific double-stranded genomic DNA sequence (sometimes referred to as a motif) within a cis-regulatory region. Regulatory regions include promoters (proximal and distal) and enhancers. Genes are transcriptional units, and include bacterial operons.

Genes annotated directly (5):
- foxj1.2 (forkhead box J1, gene 2): enables, NAS PMID:16461016; IEA
- maff (v-maf avian musculoaponeurotic fibrosarcoma oncogene homolog F): contributes to, IEA | enables, IEA
- mafk (v-maf avian musculoaponeurotic fibrosarcoma oncogene homolog K): contributes to, IEA | enables, IEA
- prdm10 (PR domain containing 10): enables, ISS; IBA
- sox17b (SRY (sex determining region Y)-box 17 beta, gene 1): enables, IMP PMID:32894225

Genes annotated directly: enables, IEA (361):
pou5f3.3 nr4a2 irf4 olig2 creb1 atf6 maf creb3l1 irf5 nr3c2 gata3 creb3l4 hoxb8 hoxa6 rela hoxb1 tlx3 atf7 pparg hoxa2 nr4a3 insm2 esr2 klf7 nr1i3
LOC100497061 fosl1 foxo1 spib nr1d2 esr1 hnf4a tbr1 rarb hoxc6 tef rfx3 atf6b mafg myc hoxc3 hinfp nfe2l3 rfx4 LOC101732669 nfatc1 cebpb pitx2 foxk2 rfx1
esrra erg foxo6 foxa1 rbpj cebpa hoxa5 runx2 tfap2e rfx7 hoxc8 foxi3 erf foxd2 nr2c2 etv6 atf2 nfia nfib foxf2 tbx18 tbx2 zeb1 elf3 egr3
nrl hif1a foxb2 nr2f6 foxd3 gsx2 atf1 LOC100490559 LOC733566 hoxb3 pou6f1 esrrg foxh1 hoxd1 esrrgr foxn3 nr1d1 hnf4g clock foxl3 znf865 foxp4 hoxa7 foxl1 pasd1
carf spic stat3.2 pitx3 foxp2 rora npas2 nr2c1 pou2f1 elk4 nfe2l2 tp73 atf3 hoxa3 gata2 rel rfx5 tlx2 foxi3.2 tfap2a etv3l foxr1 hoxb5 e2f7 irf10
nfatc4 foxe1 irf3 tfap2d satb2 foxi1 nfil3l rxrb elk3 crebrf znf341 irf6.2 otx1 pou3f1 foxf1 batf3 pbx3 hsf5 pitx1 foxa2 tfcp2 nr1i2 cebpd pbx1 ebf2
nfatc3 ascl1 tead2 jund.2 klf15 atf5 hlf pou5f3.2 crx jun foxp1 epas1 nfil3 rorb pgr pou4f2 otx2 nfya pou4f1 satb1 gata5 arnt foxl2 tbx21 pou4f3
arnt2 pou5f3 hoxd3 thibz foxo4 tbx6 rreb1 stat4 stat3 etv1 nfix LOC100485482 elk1 irf6 erfl nr5a1 rarg nfic irf2 atf5.2 pou4f4 irf7 dbp sim1 ubp1
pdx1 gsx1 ppara foxa4 nr2f1 tbxt hoxd4 ar ets2 foxq1 fli1 bmal1 creb5 etv4 runx1 hoxa1 coe3l junb spi1 nr2f5 tcfl5 msgn1 foxp3 elf2 hoxb2
pbx2 gata6 atf4 nkx2-4 tp63 foxn4 ehf nr1h4 LOC101730723 tfcp2l1 crem tlx1 creb3 nr1h2 e2f8 ppard nfatc2 vdr fos foxd1 foxg1 rara nr2e1 tfap2c rxra
irf8 stat2 etv3 sim2 ebf1 spdef nfat5 hoxb4 tbx4 meox2 grhl3 tp53 nrf1 nfe2 nr4a1 nfxl1 irf9 crebl2 nr3c1 fosl2 thra nr1h5 tbx15 hoxc4 etv2
mespa LOC116407955 stat6 trps1 relb nkx2-1 znf585bl foxo3 hoxb6 gabpa runx3 gata4 ddit3 pou2f2 nfx1 pou3f4 foxd4l1.2 ebf3 pou3f3 LOC116408883 tbx22 nfkb1 mespb gata1 elf5
pou3f2 nfe2l1 pou6f2 cebpg mycn foxb1 tbxt.2 ets1 foxn1 bach1 bach2 hoxd8 hoxa4 hoxb7 stat1 elf1 foxj3 tbx5 foxj1 cebpe grhl1 hoxc5 rxrg rfx6 eomes
mycl nr6a1 mga usf2 xbp1 tead1 tbx20 LOC105945411 nfkb2 nr5a2 mafa mafb thrb fosb pou2f3 stat5b nr2e3 fev foxj2 pou1f1 nr2f2 batf2 tbx3 jund LOC100488577
crebzf foxi2 hnf4b irf1 esrrb foxe3 nobox bmal2 foxd4l1 rorb.2 mnt

Genes annotated directly: enables, IEA; IBA (13):
atoh8, foxm1, foxn2, gtf2ird1, hsf1, hsf2, hsf2.2, hsf3, hsf4, LOC108645524, myrf, myrfl, prdm1

Genes annotated directly: enables, IEA; ISS (8):
batf foxc1 foxc2 grhl2 insm1 rfx2 tbx1 tfap2b

Genes annotated directly: enables, ISS (6):
- egr1 (early growth response 1)
- lbx1 (ladybird homeobox 1)
- sox10 (SRY-box 10)
- tbpl2 (TATA-box binding protein like 2)
- zgpat (zinc finger, CCCH-type with G-patch domain)
- zic3 (Zic family member 3)

Genes annotated directly: enables, IBA (82):
- bcl11a (BCL11A, BAF complex component)
- bcl11b (BCL11B, BAF complex component)
- cdx1 (caudal type homeobox 1)
- cdx2 (caudal type homeobox 2)
- cdx4 (caudal type homeobox 4)
- gpbp1l1 (GC-rich promoter binding protein 1-like 1)
- gtf2i (general transcription factor IIi)
- hoxa9 (homeobox A9)
- hoxb9 (homeobox B9)
- hoxd9 (homeobox D9)
- ikzf1 (IKAROS family zinc finger 1)
- ikzf2 (IKAROS family zinc finger 2)
- ikzf3 (IKAROS family zinc finger 3)
- ikzf4 (IKAROS family zinc finger 4)
- ikzf5 (IKAROS family zinc finger 5)
- krbox5 (KRAB box domain containing 5)
- LOC100485051
- LOC100485218 (gastrula zinc finger protein XlCGF17.1-like)
- LOC100485704 (zinc finger protein 585A-like)
- LOC100486443 (zinc finger protein Xfin-like)
- LOC100487628 (oocyte zinc finger protein XlCOF7.1-like)
- LOC100489897 (oocyte zinc finger protein XlCOF6-like)
- LOC100493787 (gastrula zinc finger protein XlCGF8.2DB)
- LOC100494024 (zinc finger protein 665-like)
- LOC100495831 (oocyte zinc finger protein XlCOF7.1)
- LOC100495895 (oocyte zinc finger protein XlCOF6.1)
- LOC100496042
- LOC100498644 (gastrula zinc finger protein XlCGF57.1-like)
- LOC101730877 (oocyte zinc finger protein XlCOF8.4)
- LOC101732550 (gastrula zinc finger protein xLCGF3.1)
- LOC101732639 (zinc finger protein 420)
- LOC101733761 (zinc finger protein 182)
- LOC101733825 (gastrula zinc finger protein XlCGF8.2DB-like)
- LOC101734370 (gastrula zinc finger protein XlCGF7.1-like)
- LOC101734939 (gastrula zinc finger protein XlCGF26.1-like)
- LOC101735118 (zinc finger protein 721-like)
- LOC101735222 (oocyte zinc finger protein XlCOF6-like)
- LOC105945178 (zinc finger protein OZF-like)
- LOC105945435 (oocyte zinc finger protein XlCOF22-like)
- LOC105945443 (uncharacterized LOC105945443)
- LOC105945499 (oocyte zinc finger protein XlCOF6-like)
- LOC105945546 (zinc finger protein 883)
- LOC105947729 (zinc finger protein 260-like)
- LOC105948311 (oocyte zinc finger protein XlCOF7.1-like)
- LOC108644768 (oocyte zinc finger protein XlCOF7.1-like)
- LOC108644772 (oocyte zinc finger protein XlCOF7.1-like)
- LOC108644827 (oocyte zinc finger protein XlCOF6-like)
- LOC108645225 (oocyte zinc finger protein XlCOF7.1-like)
- LOC108645295 (oocyte zinc finger protein XlCOF8.4)
- LOC116406489 (gastrula zinc finger protein XlCGF58.1-like)
- LOC116407555 (oocyte zinc finger protein XlCOF7.1-like)
- LOC116407556 (oocyte zinc finger protein XlCOF22-like)
- LOC116407564 (oocyte zinc finger protein XlCOF6.1-like)
- LOC116407624 (oocyte zinc finger protein XlCOF7.1-like)
- LOC116411618 (gastrula zinc finger protein XlCGF26.1-like)
- LOC116411645 (zinc finger protein 850-like)
- LOC116411646
- max (MYC associated factor X)
- pknox1 (PBX/knotted 1 homeobox 1)
- pknox2 (PBX/knotted 1 homeobox 2)
- slc2a4rg (SLC2A4 regulator)
- zfp1 (ZFP1 zinc finger protein)
- zfp2 (ZFP2 zinc finger protein)
- znf142 (zinc finger protein 142)
- znf177 (zinc finger protein 177)
- znf208 (zinc finger protein 208)
- znf282 (zinc finger protein 282)
- znf335 (zinc finger protein 335)
- znf362 (zinc finger protein 362)
- znf37a (zinc finger protein 37A)
- znf395 (zinc finger protein 395)
- znf462 (zinc finger protein 462)
- znf513 (zinc finger protein 513)
- znf526 (zinc finger protein 526)
- znf704 (zinc finger protein 704)
- znf71 (zinc finger protein 71)
- znf740 (zinc finger protein 740)
- znf827 (zinc finger protein 827)
- znf84l (zinc finger protein 84 like)
- znf883l (zinc finger protein 883-like)
- zscan2 (zinc finger and SCAN domain containing 2)
- zup1 (zinc finger containing ubiquitin peptidase 1)

Identifier: GO:0003700
Synonyms: DNA binding transcription factor activity; gene-specific transcription factor activity; sequence-specific DNA binding transcription factor activity
Parent terms: is a transcription regulator activity
Child terms with annotated genes: DNA-binding transcription factor activity, RNA polymerase II-specific (1067); DNA-binding transcription activator activity (118); DNA-binding transcription repressor activity (43); ligand-modulated transcription factor activity (55)
